plasmacytoid dendritic cell antigen processing and presentation
Bos taurus, Gene Ontology annotations

The process in which a plasmacytoid dendritic cell expresses antigen (peptide or lipid) on its cell surface in association with an MHC protein complex.

Identifier: GO:0002470
Parent terms: is a dendritic cell antigen processing and presentation
Aspect: biological process
Evidence codes: IEA electronic annotation

Genes annotated directly (1):
- CLEC4A (C-type lectin domain family 4 member A): involved in, IEA
